Factor: CycG (Cyclin G)
Organism: Drosophila melanogaster
Source: GTRD 18.06
Method: at least one ChIP-seq meta-cluster of the factor in the promoter, -1000 to +100 bp from the transcription start site

Bound genes (1815):
14-3-3epsilon, 4E-T, Abcd1, Abl, Abp1, abs, Acat2, Act42A, ACXD, Adar, Adf1, Adk2, AGO1, Agpat1, AIMP1, Akap200, Akt, Alg-2, Alg3, Alg9, alien, AlkB, Alp12, alph, alpha-Cat,
alpha-Man-Ib, alphaTub84B, alt, AMPdeam, Amph, amrt, ana3, Ance, Ank, Ankle2, anne, Anp, Ant2, AnxB11, AnxB9, AP-1sigma, Apc, aPKC, apolpp, Appl, Aps, Aptx, Arf4, Arf6, ArfGAP1,
ArfGAP3, Arfrp1, ari-1, ari-2, Arl4, Arl8, Arp1, Arp3, arr, Art4, Art8, Asap, Asator, ash1, ASPP, asRNA:CR43425, asRNA:CR44019, asRNA:CR44031, asRNA:CR44169, asRNA:CR44962, asRNA:CR45139, asRNA:CR45481, asRNA:CR45895, ast, AstA-R1,
Asx, Atat, Atg13, Atg18a, Atg5, Atg8a, atl, atms, Atox1, Atpalpha, ATPsynC, ATPsynD, ATPsynF, ATPsyngamma, ATPsynO, Atx2, aurA, aux, ave, Axn, Axs, Axud1, B52, baf, bai,
ball, Bap60, baz, bbc, BCL7-like, bdg, bel, Bet3, beta'COP, beta-Man, beta-PheRS, betaCOP, betaTub56D, bic, BicD, Bicra, bigmax, blw, bmm, bocks, BOD1, bol, Boot, BORCS5, BORCS6,
Bre1, brn, Bruce, brv3, BTBD9, Bub1, Buffy, bug, bun, Bx42, bys, c11.1, c12.1, c12.2, C3G, Cadps, Caf1-180, Caf1-55, CalpA, Calr, Cals, CaMKII, cana, Cand1, Cap-H2,
car, CASK, Cbl, CCHa1-R, CCT2, CCT4, CCT6, Cdc27, CdGAPr, cdi, Cdk2, CDK2AP1, Cdk7, ced-6, CenG1A, cert, Cf2, cg, CG10011, CG10026, CG10038, CG10055, CG10139, CG10177, CG10336,
CG10353, CG10395, CG10405, CG10417, CG10418, CG10445, CG10466, CG10543, CG10581, CG10600, CG10602, CG10616, CG10731, CG10738, CG10874, CG10898, CG11030, CG1105, CG11089, CG11122, CG11180, CG11360, CG11362, CG11398, CG11409,
CG11444, CG11456, CG11597, CG1172, CG11779, CG11839, CG11882, CG11964, CG11980, CG12010, CG12016, CG12025, CG12054, CG12065, CG12096, CG12112, CG12159, CG12213, CG12236, CG12237, CG12547, CG12567, CG12698, CG12702, CG12713,
CG12818, CG12863, CG12929, CG12974, CG12991, CG13001, CG13096, CG13339, CG13398, CG13484, CG13531, CG1354, CG13551, CG13560, CG13630, CG13667, CG13690, CG13698, CG13806, CG13876, CG13917, CG14043, CG1416, CG14200, CG14220,
CG14244, CG14252, CG14339, CG1440, CG14408, CG14411, CG14414, CG14435, CG14464, CG14641, CG14645, CG14647, CG14657, CG14683, CG14710, CG14764, CG14795, CG14851, CG1486, CG14903, CG14963, CG15012, CG15120, CG15160, CG15445,
CG15465, CG15528, CG15601, CG15717, CG15739, CG15747, CG1578, CG15916, CG1607, CG1632, CG1648, CG1677, CG16888, CG16903, CG1703, CG17065, CG17078, CG17202, CG17271, CG17327, CG17486, CG17490, CG17528, CG17574, CG17597,
CG17681, CG17683, CG17734, CG17746, CG17754, CG17841, CG17883, CG1812, CG18259, CG18508, CG18528, CG18659, CG18661, CG18766, CG18809, CG1943, CG1965, CG1998, CG2003, CG2006, CG2017, CG2059, CG2116, CG2182, CG2186,
CG2211, CG2246, CG2247, CG2310, CG2321, CG2519, CG2691, CG2852, CG2875, CG2887, CG2906, CG2924, CG2931, CG2991, CG30015, CG3008, CG30122, CG30289, CG3038, CG3045, CG3085, CG31021, CG3104, CG31041, CG3107,
CG31100, CG31125, CG31141, CG31224, CG31344, CG31381, CG31457, CG31510, CG31516, CG31626, CG3163, CG31637, CG31776, CG3198, CG31998, CG32066, CG32147, CG32221, CG32409, CG32428, CG32452, CG32473, CG32486, CG3253, CG32533,
CG32536, CG32537, CG32590, CG32638, CG32679, CG32767, CG3281, CG33062, CG3309, CG33111, CG33155, CG33169, CG33170, CG33203, CG33217, CG33635, CG33672, CG33932, CG34015, CG34033, CG34133, CG34163, CG34250, CG34290, CG34348,
CG34355, CG3436, CG3548, CG3556, CG3594, CG3626, CG3638, CG3651, CG3698, CG3744, CG3764, CG3776, CG3808, CG3847, CG3902, CG3909, CG3918, CG40045, CG40191, CG40228, CG4049, CG41128, CG4119, CG42238, CG42245,
CG42260, CG42306, CG42340, CG4239, CG42516, CG42613, CG42637, CG42788, CG42806, CG4293, CG4294, CG43229, CG4338, CG4360, CG4364, CG43954, CG44088, CG44194, CG44774, CG4502, CG45085, CG45086, CG4598, CG46311, CG4820,
CG4927, CG4949, CG4970, CG4972, CG5056, CG5087, CG5114, CG5180, CG5214, CG5439, CG5510, CG5674, CG5708, CG5823, CG5885, CG5916, CG5946, CG6040, CG6051, CG6073, CG6094, CG6153, CG6294, CG6299, CG6420,
CG6425, CG6428, CG6479, CG6583, CG6621, CG6664, CG6685, CG6686, CG6693, CG6695, CG6788, CG6805, CG6928, CG6961, CG6966, CG6983, CG7006, CG7029, CG7130, CG7156, CG7227, CG7326, CG7430, CG7457, CG7518,
CG7546, CG7564, CG7655, CG7728, CG7744, CG7879, CG7943, CG7950, CG7966, CG8003, CG8026, CG8031, CG8132, CG8155, CG8173, CG8176, CG8188, CG8195, CG8249, CG8281, CG8312, CG8414, CG8441, CG8526, CG8611,
CG8765, CG8778, CG8814, CG8837, CG8839, CG8924, CG8944, CG8950, CG9018, CG9171, CG9175, CG9205, CG9281, CG9302, CG9328, CG9344, CG9467, CG9577, CG9609, CG9667, CG9674, CG9776, CG9801, CG9853, CG9902,
CG9921, CG9988, CG9992, chb, Chchd2, Chd3, CheA56a, chic, chico, Chrac-16, CIAPIN1, cib, cic, cindr, Cip4, Ciz1, CkIalpha, CkIIalpha, CkIIbeta, ckn, Cks30A, Clamp, Clic, CLIP-190, ClpP,
clu, cmet, cni, cno, Cnot4, conv, coro, corolla, Cortactin, cos, COX5B, COX6B, COX7AL2, COX8, Cp190, cpa, Cpsf160, Cpsf6, CR33222, CR43142, CR43158, CrebB, Crk, crok, crol,
crp, Crtc, Csk, CSN3, CSN6, CSN7, CSN8, CstF64, csw, CtBP, Ctl2, ctp, CtsB, CtsF, CtsL4, cue, Cul1, Cul2, Cul5, CycB, CycD, CycG, CycT, CycY, Cyfip,
Cyp1, cyp33, Cyp6a22, cype, Cypl, cyr, cyst, Cyt-b5, d4, da, Dab, dachs, Dap160, Daxx, Dbp80, dco, Dd, Deaf1, Der-1, Dg, dgrn, dgt3, Dh44, Dhdds, Dhpr,
Dhps, Dhx15, dia, Diap1, Diap2, Diedel, dikar, DIP1, DIP2, Dis3, dj-1beta, Dlc90F, Dlg5, Dlic, dlp, dmpd, dmrt93B, dmt, Dmtn, DnaJ-1, Doa, dob, dod, Dok, dome,
Dora, Dp1, DPCoAC, Dph4, Dpit47, Dpm2, Dpm3, Drak, Drat, dre4, Droj2, Dronc, drongo, Drp1, dtn, DUBAI, dup, dUTPase, dx, Dyb, Dyrk3, E(bx), e(y)3, Eaf, eas,
ec, ecd, EDTP, eEF1alpha1, eEF1beta, eEF1delta, eEF1gamma, eEF5, eff, Egfr, egg, egl, eIF1, eIF2alpha, eIF2Bepsilon, eIF3b, eIF3c, eIF3d1, eIF3g1, eIF4A, eIF4B, eIF4E1, eIF4G1, eIF4G2, eIF4H1,
elm, EloB, Elp1, Elp2, emb, EMC1, EMC5, EMC6, EndoGI, Enoph, Ephrin, Ercc1, Ero1L, ERR, esc, Ets97D, Evi5, Exo84, ey, Faf2, fal, FAM21, Fancm, Fatp1, fax,
FBgn0015393, FBgn0026370, FBgn0028974, FBgn0035707, FBgn0036998, FBgn0037636, FBgn0038421, FBgn0039450, FBgn0039959, FBgn0052226, FBgn0058178, FBgn0082953, FBgn0086047, FBgn0259234, FBgn0259704, FBgn0259705, FBgn0259979, FBgn0260441, FBgn0261014, FBgn0264751, FBgn0265193, FBgn0265434, FBXO11, Fbxo42, Fdx2,
Fem-1, Fib, Fibp, Fign, Fis1, Fkbp12, Fkbp39, fl(2)d, flfl, Flo2, fra, frj, Frl, frtz, fs(1)h, fwd, fy, fz4, fzy, g, G9a, Galphai, Galphaq, Gbeta13F, Gbeta76C,
GC1, Gen, Gga, Gint3, Girdin, Git, Gk1, GlcAT-S, GlnRS, GluProRS, Gmppb, Gnf1, goe, Gp150, Gpat4, gpp, Gprk1, Gprk2, Graf, GramD1B, Grip71, Grip84, Grip91, grn, gro,
grp, Grp170, grsm, Grx5, Gtpx, Gug, gukh, gw, Gyc76C, Gyf, Hacd2, Hacl, hang, HBS1, Hcf, HDAC1, Hel25E, Hel89B, heph, HERC2, Hers, Hexim, HIP-R, Hipk, His2Av,
His3.3B, His4r, hiw, Hmbs, Hmgcr, Hmt4-20, Hmu, hng1, hop, HP5, Hph, hpo, hppy, HPS4, Hr39, Hr96, Hrb87F, Hrb98DE, hrg, Hrs, Hs2st, Hsc70-4, Hsp60A, Hsp68, HSPC300,
htk, HtrA2, hts, HUWE1, hyd, Hydr1, hyx, Idh3b, Ifrd1, IFT52, Ilk, imd, inaE, inc, Ing3, Ino80, InR, IntS3, Invadolysin, Ip259, IPIP, iPLA2-VIA, Ipp, Irc, Ire1,
Isha, Iswi, Itgbn, jagn, jar, Jasper, jet, JMJD7, Jon65Ai, Jra, jumu, Jupiter, jvl, Kap-alpha3, Kap3, Kat60, kcc, Kdm3, kdn, Keap1, Khc-73, kibra, kis, kkv, klar,
Klp10A, Klp98A, Kots, Kpc2, krz, ksh, kuk, kune, l(1)G0320, l(2)05714, l(2)gl, l(3)05822, l(3)73Ah, l(3)psg2, Lac, lace, Lam, Lamp1, lap, Lasp, lbk, lds, lectin-22C, levy, lgs,
lin, Lint-1, Lk6, lncRNA:CR33963, lncRNA:CR41257, lncRNA:CR42549, lncRNA:CR42646, lncRNA:CR42861, lncRNA:CR43130, lncRNA:CR43242, lncRNA:CR43686, lncRNA:CR43765, lncRNA:CR44078, lncRNA:CR44092, lncRNA:CR44392, lncRNA:CR44440, lncRNA:CR44441, lncRNA:CR44556, lncRNA:CR44712, lncRNA:CR44759, lncRNA:CR44784, lncRNA:CR44809, lncRNA:CR44895, lncRNA:CR44966, lncRNA:CR44994,
lncRNA:CR45181, lncRNA:CR45187, lncRNA:CR45321, lncRNA:CR45444, lncRNA:CR45463, lncRNA:CR45472, lncRNA:CR45632, lncRNA:CR45660, lncRNA:CR46085, lncRNA:CR46258, Lnk, Lnpk, lobo, loco, lost, LPCAT, lqf, Lrch, Lrr47, Lrrk, Lsm12a, lute, mad2, Maf1, mago,
mam, Map205, Mapmodulin, Marf, mask, Mau2, mbc, Mbs, mbt, Mcm6, Mcm7, MCTS1, MCU, Mdh1, mdu, mdy, me31B, MED10, MED19, MED21, MED26, MED27, MED7, Megf8, mei-41,
mei-S332, mei-W68, Meltrin, Men-b, MEP-1, MESK2, MESR4, MESR6, Mfe2, MFS10, MFS17, Mgat2, mge, Mgtor, Mhcl, mib1, Mic26-27, Mical, mIF2, Miga, milt, mip120, mir-303, mir-308, mir-3643,
mir-4949, mir-9380, mir-982, mir-995, Miro, Mitofilin, mkg-p, Mkk4, Mks1, mldr, mle, Mms19, mms4, mnb, MnM, Mnn1, Mob4, mod, mod(mdg4), Moe, mor, Mov10, Mpc1, Mpcp2, mri,
Mrm2, mRpL11, mRpL13, mRpL16, mRpL3, mRpL33, mRpL34, mRpL35, mRpL37, mRpL47, mRpL53, mRpS14, mRpS16, mRpS21, mRpS23, mRpS26, mRpS30, mRpS6, MSBP, msk, msl-1, msn, mt:srRNA, mtd, MTF-1,
mtgo, mth, mthl1, mthl14, mthl15, mTor, Mtpalpha, mts, mtSSB, muc, mud, mura, Mvk, Myb, Mybbp1A, Myd88, myo, Myo10A, Myo31DF, mys, N, Naa15-16, Naa30A, Nacalpha, NaCP60E,
nan, nanos, NANS, Nap1, NaPi-III, Nasp, Naus, Naxe, nclb, Ncoa6, Nct, ND-20, ND-24, ND-49, ND-75, ND-AGGG, ND-B18, ND-MWFE, ND-SGDH, Ndf, neb, Neb-cGP, Nelf-E, Nemp, neur,
Nf-YA, Nf-YC, Nf1, NFAT, NHP2, Nin, NiPp1, Nipped-A, Nipped-B, Nmnat, nmo, Noa36, nod, noi, nonA-l, Nop10, Nop17l, norpA, Not1, Not3, Npc1a, Nprl3, Nrg, NSD, nsl1,
Nt5c, Ntf-2, Nuak, Nubpl, NUCB1, nudC, nuf, Nuf2, Nup205, Nup35, Nup37, Nup50, Nup93-1, Nup98-96, nxf4, oaf, Oatp30B, Ocrl, Oda, Ogdh, omd, opm, Or9a, Orai, Orc2,
osa, osi, OstDelta, ova, p23, p24-1, p47, P58IPK, P5CDh1, P5cr-2, Pabp2, Paf-AHalpha, Paip2, Pak, Pak3, pan, PAN2, PAN3, PAPLA1, par-1, par-6, Pat1, Patronin, Pax, pbl,
Pbp49, Pc, Pcf11, pcs, PDCD-5, Pde11, Pdhb, Pdp, Pdss2, Pex19, Pex3, Pfrx, Pgant6, Pgi, Pglym78, Phf7, PhKgamma, pho, phtf, Pi3K68D, Pi3K92E, Pi4KIIIalpha, pic, pico, pie,
Pif1, PIG-C, PIG-T, pim, Pink1, PIP4K, pippin, pit, Pits, Pka-C1, pkaap, Plc21C, PlexA, PlexB, pll, plx, PMCA, PNPase, Poc1, pod1, PolA1, PolI, polo, PolQ, Polr2E,
Polr2F, Polr3F, PolrMT, Pomp, Pop2, Pop4, porin, Pp1-87B, Pp2A-29B, Pp2B-14D, Pp2C1, Ppat-Dpck, ppk29, PPP4R2r, PpV, pr, prage, PRAS40, PRL-1, promL, Prosalpha3, Prosalpha6, Prosbeta1, Prx2, Psa,
Psi, psq, Pten, pths, Ptip, Ptp10D, Ptp69D, Ptpmeg, puc, pug, Pus10, Pus7, put, Pvr, px, Pxt, PyK, Pym, pzg, r, r-l, Rab18, Rab2, Rab23, Rab26,
Rab35, Rab39, Rab5, Rabex-5, Rac1, Rack1, Rad23, Rae1, Raf, Rala, Ran, Ranbp16, RanGAP, Rap1, Rap2l, ras, Ras64B, raskol, Rbfox1, Rbp1, Rbsn-5, Rca1, Rcc1, Rcd-1, rdgBbeta,
RecQ5, Ref1, REG, Regnase-1, Remo, REPTOR-BP, retm, RFeSP, rg, rgr, Rhau, Rheb, Rho1, RhoGAP15B, RhoGAP19D, RhoGAP68F, RhoGAP92B, RhoGAP93B, RhoGAPp190, RhoGEF3, RhoU, rictor, RIOK2, Rip11, Ripalpha,
rl, RN-tre, RNASEK, Rnf11, rno, Rnp4F, RnpS1, ro, Roc2, Rok, Rop, row, RpL10, RpL10Ab, RpL11, RpL13A, RpL14, RpL15, RpL17, RpL18A, RpL19, RpL21, RpL22, RpL23, RpL23A,
RpL26, RpL27, RpL27A, RpL28, RpL29, RpL3, RpL30, RpL31, RpL32, RpL34a, RpL34b, RpL35, RpL36, RpL36A, RpL37-1, RpL37A, RpL38, RpL39, RpL41, RpL5, RpL6, RpL7, RpL7A, RpL8, RpLP0,
RpLP1, RpLP2, Rpn1, Rpn10, Rpn6, Rpn9, Rpp14a, Rpp20, RpS10b, RpS11, RpS13, RpS14a, RpS15, RpS15Aa, RpS16, RpS17, RpS19a, RpS20, RpS21, RpS23, RpS25, RpS26, RpS27, RpS27A, RpS28a,
RpS28b, RpS29, RpS3, RpS30, RpS3A, RpS4, RpS5a, RpS6, RpS7, Rpt3, Rpt4, Rrp42, Rrp5, Rsf1, RtcB, Rtf1, Rtnl1, rtv, Rubicon, rudhira, rumi, rut, rux, RYBP, S,
S6KL, Sans, Sap-r, Sap30, Sar1, sax, sba, SCaMC, scaRNA:MeU5-G38, SCCRO3, SCCRO4, Scgbeta, schlank, Scm, scny, ScpX, scramb1, scrib, Scsalpha1, ScsbetaA, Sec20, Sec61alpha, Sec61beta, Sec61gamma, sei,
SelG, Sema1b, Sema2a, Septin1, Serinc, sesB, Set2, Sf3a1, Sfmbt, Sfxn2, Sgf29, sgg, Sgt, Sgt1, Shc, shg, shi, shot, shtd, simj, Sin3A, Sirt2, Sirt4, Sirup, siz,
skd, SkpA, SkpB, sktl, Slh, slim, SLIRP2, Slmap, slmo, slpr, SMC1, SMC2, SmD1, SmD3, smg, Smg5, smo, Smyd4-4, sncRNA:204, sncRNA:641, snf, SNF4Agamma, sno, snoRNA:229, snoRNA:M,
snoRNA:Me18S-A469, snoRNA:Me18S-C1096, snoRNA:Me18S-C1366, snoRNA:Me18S-C1831, snoRNA:Me18S-C419, snoRNA:Me28S-A2113, snoRNA:Me28S-A774a, snoRNA:Me28S-A774b, snoRNA:Me28S-A982a, snoRNA:Me28S-C3227a, snoRNA:Me28S-C3227b, snoRNA:Me28S-G2173, snoRNA:Me28S-G3081a, snoRNA:Me28S-G3255a, snoRNA:Me28S-G980, snoRNA:Me28S-U2134a, snoRNA:Me28S-U2134b, snoRNA:Or-aca2, snoRNA:Or-aca5, snoRNA:Or-CD11a, snoRNA:Or-CD11b, snoRNA:Or-CD11c, snoRNA:Psi18S-1275, snoRNA:Psi18S-1295, snoRNA:Psi18S-920,
snoRNA:Psi28S-1232, snoRNA:Psi28S-2444, snoRNA:Psi28S-2562, snoRNA:Psi28S-2648, snoRNA:Psi28S-2949, snoRNA:Psi28S-3342, snoRNA:U49:66Da, snoRNA:U49:66Db, snRNP-U1-70K, snRNP-U1-C, SNRPG, Snx27, Snx3, Socs16D, Socs36E, sofe, solo, Son, Sos, Sox102F, sp3, spas, Spase22-23, Spc25, SpdS,
Spec2, spen, Spf30, Spf45, spg, spin, spirit, Spn, spn-A, Spn55B, Spn88Eb, spoon, SppL, Sps1, Spt20, Spt6, sqh, squ, Src42A, Src64B, SREBP, Srg3, Srp14, Srp54k, Srrm1,
Sry-delta, Ssadh, ssh, sta, stau, step, Stim, Sting, stl, Stlk, Strip, Stt3B, stx, Su(dx), Su(fu), Su(H), Su(var)2-HP2, su(w[a]), Sumo, Surf6, swa, Swip-1, Sxl, Syx16, Syx17,
Syx18, Syx1A, T48, Taf1, TAF1B, TAF1C-like, Taf6, Taf7, Tailor, tamo, Tango2, Tango5, tant, tay, TBPH, Tdrd3, tefu, tej, TfIIA-L, TfIIA-S, TfIIEalpha, TfIIS, Tgi, TH1, THADA,
tho2, Tif-IA, Tim17b, Tim17b1, Tim23, Tim8, Tis11, tko, Tlk, Tm1, Tmep, Tmf, Tmtc3, tok, Top1, Top2, Top3beta, Tpc1, TppII, Tpr2, Tpst, Tpt, TRAM, trbd, trc,
Trf2, Trf4-1, trio, Trmt112, Trmt61, tRNA:Trp-CCA-2-2, tRNA:Val-CAC-1-1, trr, trx, Try29F, Tsp42Ed, Tsp42Ee, Tsp96F, tsr, Ttd14, tth, TTLL4B, TTLL5, tun, tweek, tzn, U4-U6-60K, Uba1, Uba5, Ubc6,
UbcE2H, UbcE2M, Ube4B, Ubqn, Uck, uex, Ufd1, Ufl1, Ugt316A1, Uhg1, Uhg4, Uhg5, unc, Unc-115a, unc-119, unc-5, Unc-76, unk, upSET, UQCR-11, UQCR-Q, ush, Usp1, Usp10, Usp12-46,
Usp14, Usp15-31, Usp16-45, Usp2, Usp47, Usp7, Utx, uzip, Vamp7, vap, vari, vas, Vav, vers, Vha100-2, Vha16-1, Vha26, Vha55, Vha68-1, Vha68-2, VhaM9.7-b, VhaPPA1-1, vig, vig2, vlc,
Vml, Vps11, Vps2, Vrp1, Vsx2, vtd, wac, wake, wap, wapl, WASp, wcy, Wdfy2, Wdr33, Wdr62, wmd, woc, wts, wuho, Xbp1, xit, Xpac, XRCC1, yata, yem,
Yeti, yki, yps, yrt, Ythdc1, Ythdf, ZC3H3, Zdhhc8, Zfrp8, Zip102B, Zip99C, Ziz, ZnT49B, zpg, Zyx
